# Loeys-Dietz syndrome 6

Organism: Danio rerio
Source: Alliance of Genome Resources disease annotations
Evidence codes: IEA electronic annotation

A Loeys-Dietz syndrome characterized by aortic/arterial aneurysm and dissection in association with connective tissue findings that has material basis in heterozygous mutation in the SMAD2 gene (601366) on chromosome 18q21.

Associated genes (1):
- smad2 (SMAD family member 2): implicated via orthology, IEA based on SMAD2 (Hsa)

Identifier: DOID:0060964
Synonyms: LDS6
Parent terms: is a Loeys-Dietz syndrome
